Organism: Homo sapiens
Source: Enrichr library TISSUES Curated 2025 (part 6 of 6)
Set type: genes or proteins expressed in a tissue or cell type
Resource: https://tissues.jensenlab.org/Search

Genes, continued:
CIP2A, TYROBP, TMCO5A, KNCN, ARHGAP26, USP20, GABPB2, FAXC, CHIA, IGF2, ARG2, NEFM, PATJ, CXCL10, LONRF3, RB1CC1, CYP17A1, PPP1R9B, PGLYRP2, LRRC40, H1-10, APBB1, LARP1, NPRL3, ZRANB2,
ANKRD6, ZNF236, RSPH14, HUS1, ENTPD3, PSG7, TPD52, SLC25A29, GLT8D1, ATL3, ARIH2, ASMT, LDB2, ZNF652, CA7, CCDC182, PCDHGA8, IRF2BP2, VPS26A, HMGB2, SYT3, HASPIN, TMC2, OXT, SOX3,
DENND4B, NLK, SGIP1, RNF4, RETREG1, FZD7, ARPIN-AP3S2, ADGRV1, PROM1, B3GALT4, LGR6, ELP5, FBXO2, PPP3CB, MSX2, DOCK2, RNASE10, ADSS1, PPP2R2D, CMAS, SERF2, B4GALNT3, TKTL1, SMIM1, MAP3K11,
GNPDA1, DCPS, GSTP1, TRIM6-TRIM34, OR52I2, CFAP410, TDP1, PAAF1, C1GALT1, QSOX2, MOSMO, LY6G6C, NTNG2, BPIFB4, ZNF595, ZNF740, ZBTB9, CAMKK2, PCDHGA6, SULT2A1, KLK13, ABHD15, NDN, RNMT, LIPN,
DHRS12, AVIL, RO60, TMEM176B, SPC25, TRAF4, SLC7A9, EPB41L2, CYP2U1, CCDC39, NCR2, MCRIP1, STARD10, PLCB4, LYAR, LTBR, CHRNG, COX7C, CCR1, IL4R, SLC2A1, TCEAL7, MXRA8, PFKM, NEU4,
NTN4, PRIM1, IDH3B, TMEM116, TXNDC16, KAZALD1, RFC2, ZMYM4, MSH2, TXNRD2, SUMF2, ANKRD36B, PROKR1, UTP11, FGF18, NPLOC4, MYRF, SMIM19, KCNK10, GC, DIRAS3, RBM5, TARM1, GRIN3A, SCNN1B,
STAT6, DGCR8, ERAP1, POLR2D, ITCH, TPD52L2, RNF144B, RAD17, TM4SF18, KDELR3, CLNS1A, MAP1LC3B2, SERPINB11, ZNF366, IL23R, ENOX1, DLX1, SLU7, DMRTA1, GBA2, PSMA2, OMA1, FAM8A1, ISOC2, SUPT5H,
SEC24B, TMED2, GPX5, ZNF174, PRMT6, KRTAP10-10, FRMD4B, RPL22, FMO1, FIGNL1, VCPIP1, CDC20B, SLC24A3, G3BP2, IFIT1, VCAM1, TAF15, TFPI, GNPTAB, GINS4, AKAP11, KLK15, CAMKV, INO80E, ZNF213,
UTS2R, DPYSL3, EMP3, H2BC18, GSAP, ARL16, MORC2, SH3D19, ECPAS, RNF148, PSAT1, ACSM1, B4GALNT4, KCNK13, WDR18, LRIG2, PI4K2B, HINT2, SLC14A2, BUD23, GPM6A, ZC3HC1, MGAT4B, ZNF397, SETD3,
BMAL1, ZFYVE21, ZNF646, SPATA7, ZMYM6, ZNF484, LGALSL, DMXL1, PPP3CA, KCMF1, ATP7A, HYOU1, XRCC4, CLCN3, PPM1L, TNK1, EDC4, TEPSIN, AKR1D1, EPRS1, ZNF558, TMEM126B, CABP7, PTGFRN, NLRP10,
HNF4G, KCNK5, SLF2, HYDIN, PIAS2, ALDH1B1, IGDCC4, HOXB6, ASCC3, KRT33B, CUL4A, FMNL2, CFAP210, RIPK4, RRP36, SNX30, FAM186B, GNG11, SIX6, BBS10, FZR1, PPIL2, SPACA6, TASP1, UHMK1,
PDE4A, ASPG, NAT8, PAFAH1B3, UBE2G1, CCDC8, CYP7A1, SLC11A2, BPIFA1, NTRK2, TRAT1, RGS2, MTX1, GAN, KRTAP26-1, SERTAD2, TBC1D16, RPLP1, LYSMD1, LIMD2, RCOR1, SARDH, RPL4, TMA16, RAN,
ADO, INSR, PSMC6, ARHGAP32, BDH2, TEAD3, ADGRE5, PRMT1, LRRC2, SLC9A8, SPX, DDC, CHRNB2, TMTC4, ZNF175, PYCARD, MSRA, GYG1, CTNNBIP1, ZBTB14, FAM76B, ALDH5A1, DMKN, ATP13A5, TCAIM,
STAB2, TIGD3, ALOX5AP, FBL, CLEC14A, INSL6, TIE1, BCL9, TAGAP, SPAG6, CCNP, SLC25A32, NLRP1, TMEM98, WWP2, POMK, SLC35B4, FBXW10, MYZAP, MAP2K6, SORCS2, TBL1XR1, IAPP, FURIN, SYBU,
VDAC2, DLGAP4, KDM5A, MS4A4A, FAM114A2, CPLX3, SMOC2, HSD17B8, RBMS1, TRNP1, MYO6, BST2, TXN2, ANKRD13D, HLTF, RCC1, A4GALT, ARHGEF19, ZNF540, ZNF586, ANKMY1, PPP2R5D, TMED7, DDX4, NUP88,
KRTAP12-1, PTBP1, TMEM26, SNX3, SPATC1, CLEC12A, KRTAP3-1, PREX2, GMFB, SDHAF3, RAB13, RPS6KA4, TM4SF19, LSG1, RIPK1, ANGPTL5, PTPN5, OIP5, SLFN5, DLK2, AGO1, DACT3, DNM2, ZNF8, DNAAF11,
SULF2, MCOLN3, NUDC, NTRK3, STARD8, PPIP5K2, TMEM187, SPRR2B, YEATS2, PIWIL1, ZAP70, ABCA1, CMTM4, NKX2-5, SYN2, MYO15A, GJA4, POLR1D, ETFDH, EFNA2, BPIFC, FLVCR1, MIDN, TGFBR1, DNM1,
MRPL41, RBP7, KXD1, RAB5IF, SOD2, GOLGA6A, EMC7, DGLUCY, DOCK5, QRFPR, SMG9, MTG2, PIGF, TTC8, SRPRB, PCDHA9, TXNIP, PHEX, NIM1K, LYRM7, CORO2B, CD2, DESI2, SERPINA3, PPP1R3C,
TMEM171, BLOC1S6, MEGF9, MUC7, PGAM5, ATP2B4, DHX35, NOP14, LTBP1, ODR4, KRTAP10-7, PRDM15, UBE4B, IFT27, ADAT3, BMP3, PLXDC1, CCKAR, GON4L, AP4B1, CHCHD5, AMY2A, DTD2, PSMB1, P2RY12,
TNFRSF10D, PIANP, LSMEM2, SSB, RECQL5, DEFA6, CHMP1A, APLN, SLMAP, RALGAPA2, ISL1, PCDHGC4, NCBP2, MTX2, MIPOL1, ITGB3BP, SLC2A6, SPINK8, U2AF1L4, KCNG1, LGMN, OPN3, CLOCK, OSBPL10, ZFP36L2,
STRN4, KHDRBS3, RGN, SDHB, TNFRSF17, GAPT, GABRB3, FDX1, RAB22A, TM2D2, STX1A, APLF, IKZF4, PDCD2L, PLA2G2D, PHETA2, JSRP1, TLCD5, TMBIM4, MSL2, GATA2, INPP4B, BZW2, TAPBP, ACSM3,
ZNF207, CDX1, ATPAF1, TDRD12, CDH23, CCNA1, PDLIM4, STK40, DMRT2, RNF31, SMARCD2, ADH1B, CD8B, FGF13, AGBL1, TXNL1, CATSPER2, SPINT2, DSCAML1, CPT1A, CYFIP2, GLMN, WDR74, OGG1, CLDN3,
HR, ADCY1, CD200R1L, ENKD1, SMC5, ALKBH1, SIGLEC5, MAP10, AIMP1, HAO2, CCDC12, MESD, MLF1, TICRR, MED30, ENO1, CLEC1A, FGF20, PORCN, BICD2, EGFL8, ZNF214, C1QTNF4, DPF2, FHL5,
TRPM3, SUSD2, PTPN11, BCLAF3, ARMH4, CDKAL1, FOXM1, MID2, RNF44, ZBTB7A, RAB34, CCDC9B, SLC51A, SPATA2, SLC27A2, PQBP1, RPIA, KIRREL2, BCL11B, KRTAP9-4, GRK5, UTS2B, CDC42, FAM110B, SLC6A7,
ATAT1, PNPLA6, PAX9, GTPBP10, ASB16, BFAR, OPTC, RPL35, CTSW, NEK10, TXNRD1, MCTP1, COG3, SFTPA2, ZNF440, RAB15, RIBC1, ORM2, PRKCI, AMOTL2, GRK1, SRSF1, MAGI2, SLCO4A1, EHD3,
INTS8, MNT, HOMEZ, ADAMTS17, ADPRM, DECR2, UBD, ZP4, UQCC1, DDX20, ZNF22, NKPD1, APLNR, ALAS1, NHSL3, ZNF17, C8B, PARP4, APBA2, MYO9B, SERPINB4, TUBGCP4, PCDHB5, RPS27L, EMG1,
CISH, PCLO, ATP5F1D, TPRX1, IQGAP1, ARID4B, PCDHGA11, WNT1, LRRC59, LAX1, CABIN1, ANKRD13A, ZCCHC10, BAG6, TMCC1, MTFP1, ASDURF, MEGF11, PARVG, RABGGTB, PACC1, GPAT4, DYNLT1, ABCG2, SPICE1,
NDUFC1, UBXN11, ANO8, TXNL4A, BEX5, THAP2, SLC19A2, DHPS, GALNT10, DAG1, SYT2, CDV3, SRRT, IL17C, PURG, PEX11G, CDC25B, ZNF587, RPL32, SCAND3, GZMB, CNTNAP4, IER3, TMIGD2, IFITM3,
TMEM95, PTRHD1, PSMB4, FN3KRP, ALG13, NGF, GK, ZNF623, COL11A1, GRINA, TJAP1, YIPF6, UBL4B, WARS2, TSHZ2, CDK16, CD276, SLC25A5, LIMK2, RBM7, ART4, GYS2, ATG2B, IGFBP6, DUSP21,
EXOC5, GJD3, ST18, CDK5R2, PTPRB, PIK3CG, RHOB, TLX2, KRTAP21-2, TLE2, TSLIG3C, DMRT1, KCNJ12, SCAPER, CACNB3, PWP1, OR2A12, SATB1, SPG21, MAPKBP1, SPATA6, IFT140, GPIHBP1, ADAMTS18, TRIM62,
CHST5, CFAP119, CHCHD1, ELAVL4, SYNE4, ILK, PSMD7, HNF1B, APOBEC1, HDHD2, TPMT, MAD2L1, DIS3L, RBSN, SLC24A5, ZFP62, MEIOB, SPCS3, KIR2DL3, KDM2B, PHLDA1, B3GALT5, SORT1, ATP6V0C, AKAP10,
SRMS, FAM156B, TBX2, LRRC26, GPR50, ZG16B, RAD9A, CUL4B, SNRPB2, TMEM167A, MAGEB2, SPEF2, MED17, EIF2B1, IGSF21, ASAP1, ZFP41, AFG3L2, FCRL3, ZNF862, SEC14L5, KCTD2, TACC3, TRA2B, CDHR5,
PLAC8, FCAR, GPR158, ALG3, CUX1, THBS1, GEMIN8, CCL4, TPST2, KPNA6, B9D1, HPS1, PEX2, ECT2, RASD1, SNRK, ZNF845, KCTD21, BUB1B-PAK6, HABP2, LIMS2, SMYD4, KRTAP5-11, CLIP2, C1QTNF9B,
GEMIN2, ISM1, IRGQ, NKTR, MICAL3, ZFP91, ZNF322, SCN10A, ST3GAL6, DEUP1, DDX18, POU3F4, NUDT13, ZNF639, NUP37, PDE6B, KRTAP13-2, DDX51, PLA2G10, SINHCAF, ATP5MC3, TBX1, AXDND1, ODAD3, CNTN6,
CDK2AP2, ABCD3, GCGR, HEPH, ZNF70, BOK, DNMBP, SLC22A11, BTN3A2, INCENP, TNNI1, EDARADD, HOPX, CWF19L2, MYO1D, CDK5RAP2, INSL4, ZFY, RC3H1, TNIP3, TLCD3A, CYSLTR2, THAP6, U2AF2, LURAP1,
PSTPIP2, UBR1, RNF183, ADAMTSL4, GPR55, TMEM65, PCDH12, SYDE1, MYT1, DEFB4B, VKORC1, TREH, CRACR2B, RC3H2, UGT2A2, NRL, PILRA, NMNAT1, CEP57L1, HOXC13, KMT2A, LSM4, RPL23, SPANXB1, DUSP11,
SPEG, UBLCP1, ACVR2A, PLBD1, DAZAP2, SNX13, DDX10, TCTN2, BIRC7, GPR35, EXOSC7, FECH, ABAT, PALB2, GARIN1A, RASL12, MARCHF9, GPR152, MNAT1, SLC30A3, SNN, SLC6A15, FTSJ1, APOA5, XIAP,
LRRC49, MYO5C, CHST15, CHORDC1, SBF1, DDX23, THAP12, EYA2, CASP1, PLAA, PCBP1, FCSK, SEL1L2, SIRT3, EPHA4, CBR3, UBE2L6, EXOC3L1, TBC1D15, UVSSA, LDHAL6B, LRAT, ALKBH2, TENT5C, TGM3,
DEFB103A, GLUL, GPSM2, NUP214, ACTRT2, KNG1, PTOV1, TNFSF10, SPATS2, EIF3H, THADA, RPLP2, TNPO1, HMGCS2, VIL1, RDH10, NAT16, ATP5F1C, CYP3A4, TNFSF4, QTMAN, VWC2, BACE1, ZNF229, RNF208,
THOC3, ITGA2, ARHGAP5, PLXNA2, IL17RB, PROS1, HSPB3, MORC1, NTMT1, CNPY3, ZMYND15, SERPINA5, MGMT, ADAMTS2, KCNS3, SMPD4, TK1, NAXD, OR52K1, PLEKHA3, CWC22, SLC25A23, E2F8, MMS22L, RRAGB,
OR52H1, MAOA, TRIQK, SACK1B, ALX4, HSFY1, MAPK11, TMEM273, PGBD1, TEFM, DDX47, LYN, TPD52L1, MARVELD2, LRRC9, AKAP8L, FEN1, TM6SF1, DDR1, TEX261, LOXL1, CTDP1, CCL8, MPP2, EIF2AK2,
HEATR6, DAB2IP, SMARCC2, MRPL19, SPINK6, AEBP2, KRTAP9-3, GNL2, EFHC1, MARVELD1, DSEL, NPHS2, SPAG5, EPHA2, GLB1L, RPL14, AHNAK, UBFD1, GRIA1, CUL9, PCSK6, SPATA32, APOBEC2, CFAP91, FAM20B,
TANK, PGC, KTI12, TFDP2, NOTCH2NLB, ADAM8, RGPD4, SYNJ1, SUGP1, PCDHGC5, ANKRA2, BLTP3B, PIGA, KRTAP4-5, LHFPL3, BMAL2, MTCH1, RBBP5, TLE4, TMTC2, SLC39A12, CTSK, NUDT18, SEMA6B, MPC1L,
AGTRAP, HTR6, CYP4F11, LEMD3, EAF1, NCKAP1, EIF2S3B, APOL3, SH3BP2, UBE3B, ITGAE, NMBR, HHATL, TOPBP1, UBE2Z, GINS2, MRTO4, SOX15, KIZ, RGS12, ARB2A, COQ10B, RGS7, ISOC1, MCTS1,
STAP1, UGT1A1, ARSI, ZNF579, NOTUM, GLIPR1L2, MYO15B, FLNA, COQ8B, KCTD15, PTPRS, SLC71A2, CELF6, PRUNE1, GTF2H1, CTSB, CCNH, KLHL38, IARS1, TMSB4X, PDRG1, KLRC1, RASGRP4, CCDC112, CREBZF,
NPVF, TCEAL1, ZNF616, BTBD2, PUM1, NDUFB6, RBL2, AKAP1, PDLIM2, PUM3, RBM33, CERS1, MS4A6E, RCHY1, ARTN, OLFM1, BPI, SFRP4, NXNL2, LMTK2, EDA2R, SAA4, SPIN3, SCTR, ITPKA,
MED13, JARID2, MCOLN1, SGO1, GPR161, KCNJ1, DISP1, PRM2, MEGF8, LEMD2, DUSP5, PDCL2, ARHGEF3, MYO1G, TMEM106A, GTF3C6, TCERG1L, ZFP14, RHOBTB2, OR8D1, NOP16, CHRAC1, PIP5K1C, PLPPR2, LFNG,
EBF2, UTP18, PKD1L3, CFHR4, CNTD1, HLA-DPA1, ENPP2, CCDC51, IFRD1, SLC35E1, NKX1-2, MARCHF7, KLF8, HOXD1, SLC38A1, ZWILCH, DUSP18, FLYWCH1, FAM162B, PIGK, CIC, ADAM19, TLE5, UQCRB, ZNF669,
FBF1, LRPPRC, MT2A, TMEM132D, KMT2D, HYAL2, NDUFS8, GNAI3, TERF1, LHX6, ENTPD7, FBXO33, C1QTNF1, MAT1A, OTUD7B, HBP1, DCK, CHRNA5, BGN, PHYHIPL, FAHD2A, SYT10, WRAP53, FCRL1, NXPE3,
TYW3, NEDD4L, SH3RF3, RAB26, FOXE3, EVPL, MAFB, BTBD8, DUSP14, MRPL12, DCAF4L2, CCL23, HADHA, UNC50, UBXN1, ADGRG3, ZFAND2A, TESK1, FAF1, ADRB3, MEFV, EGLN3, AQP6, NHS, EIF2AK1,
MIS18A, ACER3, GCM2, CENPT, EXOSC9, CREB1, RND2, TMEM200B, ZNF184, GPER1, AMBRA1, TMED7-TICAM2, SLC11A1, DYNC2I2, DDO, HTR1E, RCAN2, ALDH16A1, SOCS4, SHTN1, ALKBH6, FAM53B, PCBD2, SERPINA12, RAB11FIP4,
SYT8, DNAAF5, PPP1R13B, PCYT1A, IGSF3, YY2, PDGFB, AP1S2, OR10J5, KRTAP13-4, ZGPAT, ZNF345, MYRIP, UBP1, FGFR2, UBAP2, DLK1, ZSWIM8, SLC8A3, SLC22A3, REEP4, MTRES1, DPY30, TXLNG, IL17F,
SLC9A1, EPCAM, LGSN, ACAA2, PSME3IP1, FAM149B1, DDX42, DLG5, DEFB106A, MYOZ3, BCL6, ACTR5, KRTAP5-2, CDKN1C, KCNS2, CLPTM1, FXYD4, BTBD10, VSX1, SLC19A1, PSMB7, GNRH1, HHIPL2, WDFY2, NELFA,
SLC25A21, RPH3A, COL16A1, KLKB1, PPP1CB, MYH3, FCMR, SLC35A5, SIGLEC15, YTHDF3, DDIAS, BOD1, ZIC4, SLC13A1, IFNA4, DEFB103B, CHST2, CTNNAL1, JCHAIN, CRB2, INSRR, TCL1A, GAS7, LIN7C, LRRN4CL,
SETBP1, WSB1, TNN, ZNF248, CALM3, KIF1A, PYROXD2, NR2F6, SIGLEC10, STOML3, C2CD2L, TAF6L, PDZD11, SMIM10, RTEL1, NUCB1, SLC10A2, LIPC, KCNH3, FNDC5, BAHD1, USP18, COL27A1, KDM5D, VRTN,
TMUB1, IST1, ZNF761, NRIP1, PRRG1, GNAQ, SIGLEC7, MIEF2, AJAP1, SLAIN2, GAS6, GPR107, CALHM6, L3HYPDH, ZNF85, CRHR1, PNPLA7, TLR3, LSM2, GALNT11, CPB2, S1PR4, CNTN4, PITPNM2, SPINK5,
CCL14, RCCD1, CDKN2B, GTF2IRD1, ATF7IP2, KIFBP, SOCS5, SERPINA4, NDUFA1, HOOK3, FAM89B, NCBP1, SULT1A3, CSF2, CEP76, ALDH1L1, RTF2, RAB10, THYN1, PTPN9, PABPC5, CD40, SMCR8, NOL8, HPRT1,
TMC1, MAGED2, PTRH2, TAS2R31, IRF3, HSPG2, POLR2H, LZTS3, SUPT3H, STMN1, SNAP47, ITGAX, MAGEA6, RPL5, GOT2, ZNF787, TRIM28, HSBP1L1, TG, GFPT2, UBE4A, GLP2R, TENT2, IQSEC1, CD83,
PDXP, CHD1, DCPH1, SCAMP1, MLLT3, UNC5CL, HFE, MID1IP1, PSMA8, PLEKHG6, CYP2S1, IMMP1L, NEUROD2, TMEM184C, CHP2, ARK2C, ANKRD50, EFL1, FBXO4, RSU1, KIR2DS2, RNASEK, NRG3, NOP2, SF3A2,
FOXA3, POLH, NLRP2, EPN3, DNAAF10, HAND1, TSPYL6, LIN54, ORAI1, SLURP1, ITPK1, CA5B, RRAS, CRELD2, ATG16L2, CDC25A, ZKSCAN8, CCN4, PRPSAP1, EIPR1, CDH24, SNX29, PSMB10, FOXD4L1, GARIN4,
CFAP298, RAP1GDS1, MAP4, CERS3, RCOR2, SLC7A8, MRPL57, COX4I2, SPAG8, PPP1R18, WDHD1, SYT9, TMEM39B, GATAD2A, GABRA1, TSPY10, BRD1, NUFIP2, HMMR, HTN1, CYP4X1, MEAK7, MATN1, TNNT2, ATP6V0E1,
PTP4A2, MEGF6, SLC10A4, GARIN1B, ZMAT1, ABCF3, NUP133, COL5A1, RNASET2, LTB4R, LDLRAD2, GPR34, CHMP7, THSD7B, DPPA2, ANK3, PABPC3, PEBP4, CASP7, ARSF, SERINC2, KANK1, SH3PXD2A, COXFA4L2, RELA,
KCNH5, FAM3B, ITK, TGIF2-RAB5IF, KIFAP3, HSP90AA1, CHD6, IDO2, PYDC1, PTGDS, ARGLU1, ARHGAP27, CARD8, NDUFB3, B2M, ICE2, GCSAML, CD247, CLEC4D, FGG, ZFAND4, EIF4ENIF1, PTGES2, ASL, STOM,
FYTTD1, HSD11B2, TMEM151A, SLC41A2, FAM169A, ARHGAP8, ECSIT, MYO1A, RABGAP1, POU2F1, EED, OMG, PRDM4, TRHDE, ATP1B3, DPT, FLII, LRRFIP2, ATP5MK, TESPA1, PCDHA2, FYCO1, CLDN15, CD300LD, SLC45A3,
MOG, GPR15, OR10S1, DSG3, DHX33, CLDN20, CARTPT, NLRP6, HOMER1, DTNBP1, ACVR1B, HEXIM1, CAP1, ZDHHC17, PTGS1, LCE3D, IRAK1, ZDHHC14, CEP295, CPLX4, ZNF607, PDE6G, IPO13, ZCCHC2, MED7,
COL9A1, MDH1B, FAM161A, ARHGEF40, SAFB, KCNH6, RICTOR, PPY, ZNF232, CMTR1, WFDC6, SIAH2, PHACTR4, EFCC1, MISP, WNT10B, NUDT16, TEX46, SNX14, CAV1, FAM151A, LLGL1, SIRAL1, ITPKC, P2RY1,
ASB9, DNAH6, PACRG, OR10A3, SAT2, GRK3, HCN2, BMPR2, DEGS1, HARBI1, SLC2A4RG, EVA1C, GPAM, KCNK7, MFAP1, HACD4, SLC4A1AP, RPL30, POLG2, HNF1A, FAM171B, ARMC2, SPRYD4, LCMT2, GPR83,
JAKMIP3, ANXA9, ZNHIT2, WNT7B, ECHDC1, BSPRY, PIR, KCNIP4, UGT2B17, RCAN3, SLC43A1, ALCAM, H2AC6, CCND3, TTC1, MIPEP, MAPK7, FSCN3, B3GNT7, PROKR2, EIF4E, AAK1, ARL17B, SLC38A3, HSP90AB1,
CIB1, TMEM132E, GPR12, USP5, PIGG, PPP2R2B, UBASH3B, BBS5, DDIT4L, SLC2A5, ABCB5, MC1R, SLC2A14, CD40LG, C1QTNF5, CMKLR1, WSCD2, NEIL2, HBZ, DEFB121, PLEKHH1, RMC1, TMEM121, CSH1, NOVA1,
HSD17B3, SNX6, ELAVL1, LATS1, CPNE6, TMEM120B, SLC30A7, CIAPIN1, CCDC82, ATP6V1G1, ACADM, RDH8, SLC25A1, GPHRA, STX6, ZNF197, IFI35, HMG20A, WDR45B, BOLA2B, GID8, ITPRID1, NKAIN3, DDX19B, MRPS25,
FBXO38, LTBP3, RNF113A, RADX, GTPBP3, HADH, CRYAB, RAMP3, RABAC1, TLR2, CLEC3A, SIGLEC1, DPP10, BOLA1, TRIM37, PYURF, CDK11A, SRSF6, TBC1D1, ANAPC15, PLEKHG2, ELFN2, CLEC18C, SFRP1, LRP3,
SCGB2A2, SRXN1, FZD6, TUSC2, TSC22D2, SARS2, KLHL5, RFESD, RNF167, MAL2, LANCL3, SFSWAP, NRBP2, TSFM, CCSAP, IL15, KCTD20, F2RL2, KRTAP6-1, SHH, MRFAP1L1, SH3BP5, DLG1, PLSCR3, MFAP4,
TSPAN32, ZNF514, LOC100996750, ACAD10, RTP4, RASSF9, CTXN1, MACF1, SLC1A3, LRRN3, IGSF6, GTF2B, RHOD, LYPD6, CA9, ZNF691, TLR1, POLD2, SCARA3, RHBDL3, BEND5, MPIG6B, CSGALNACT1, SQLE, COL6A6,
OGA, VSIG10L, MAP9, RTF1, DZIP1L, CCDC63, HPCAL4, GLB1, PDCD4, XKR3, PCDHA1, CBX5, CIMIP2B, SWT1, LPCAT1, ZDHHC12, TMEM200A, SCAF8, BANF1, RPS26, CEP250, HTR2C, MMD2, CENPS-CORT, E2F2,
NRG1, POLR2A, POGLUT2, DNAH9, PTCRA, SYCP2, AGPAT3, FUT4, BCL2L14, SLFNL1, CHRM2, NCAM2, PROM2, MYH14, CXCL9, OR52B2, SMIM20, ZHX3, ARMCX1, GOLGA7, CHGA, TIGD6, CEP95, CLUH, PEX7,
SIX5, CHFR, BORA, ACP4, GAST, ALPP, PGAP4, RPAIN, ATP2A3, ZNF165, SNX11, MRPL48, ATCAY, EFCAB11, MAGOHB, CCDC86, SELENOP, YJEFN3, LRSAM1, OTUB2, ZNF324B, SPACA5B, FRMPD4, NSUN2, MAPK13,
IL18RAP, FZD5, SOX4, SLC26A11, NPFFR2, P3H2, SUB1, EMP2, TIAM2, PIP4K2C, YME1L1, STAB1, CTNNA2, IVNS1ABP, BARD1, UBA3, DHX16, ZNF627, ENTREP1, ZPR1, CAPN15, G3BP1, MCM10, TRABD, BUB1B,
ATP6V0A1, CENPW, UHRF2, SCCPDH, RXRG, RPS3, GSPT1, XYLT2, ZNF469, UBA7, ELL2, MTHFD2, RPEL1, CD300LB, DNER, FST, GPRIN1, DERL1, PRDM9, TTC7B, HDGF, ZBTB8B, NBPF3, DEFB123, RPS6KA3,
POLR3E, IFIT3, PSME1, DMRTA2, RAB20, ACAP3, FGF14, TMOD2, HIGD2B, PRICKLE4, PTGER1, PLXNA3, CPSF6, ZNF367, NMRK2, ACOT2, DHFR, PPAN-P2RY11, STK38, TDRD10, NFYC, B4GALNT1, CHRNA9, RIOK1, ZNF530,
MCL1, MFSD1, EEF1AKMT1, HADHB, GGT5, AKR1B1, SIPA1, FBXO22, TXNL4B, ARHGEF28, OR10AD1, NBPF15, VPS26B, PTEN, CYP1B1, PRL, MAP2K5, OR51E2, SLC22A4, SKA3, CD2BP2, CNIH2, AQR, ZKSCAN2, EPS15,
GARIN2, NPTX2, VAT1L, REEP5, CIAO2A, APOH, PDE11A, FAM120A, TMEM79, CHRNA3, PNISR, SLC15A4, BBIP1, SORBS2, POPDC2, PLXND1, FARSB, SUPV3L1, IFI44L, BEST3, NUP210L, P3H3, CECR2, NIPAL4, FLOT1,
CLVS1, ZNF608, NR4A3, KLHL6, ICA1, POMC, ARL4A, IL4I1, HNRNPA1, LYPLA1, EHBP1L1, CHTF18, PABPC1, CIDEB, MCM3, DYNLT2B, GPR174, CADM4, IL1RAPL1, METTL3, ENTPD8, MARK4, ZNF251, SMG7, POLRMT,
LHPP, SHMT2, BAIAP3, SATB2, CNTROB, SPHK1, ZNF551, RANBP2, XKR4, NHSL2, PIPOX, LRTM2, ZNF222, ZNF512B, LMBR1, ZNF724, TARS1, GNG4, NUDT11, SNIP1, ALG6, GOLT1A, ATRX, PRAP1, DKK1,
CACNA1C, GMPPA, ING4, ARMS2, SEC31A, POLR3H, ASAP2, ABRA, TSPAN3, SORCS3, FUNDC2, ANXA1, CD200R1, CFAP52, MOXD1, ACYP2, HECTD2, KLHDC7A, KCNJ16, FILIP1, GNMT, NOTO, PHOSPHO1, SLC38A6, PPP1R16A,
AFTPH, RNF144A, AGER, PSEN1, GRK7, ADGRG1, COMMD5, USP3, GPR150, ADAT2, TMPPE, TMEM38B, MARCKS, HS3ST5, SLITRK1, STX4, ACACA, CNN2, RFK, GDI1, IL1RAPL2, CMTM5, FCRL6, PPARGC1A, TNFSF13B,
HS1BP3, MAGEF1, AKR7A2, YWHAG, ERCC4, ATP5MG, NLGN2, VPS4A, OTX2, MPZL2, ZNG1B, SUZ12, PKDCC, SMG1, RHOBTB1, LSM5, TEX14, SPIB, ST8SIA5, EPHA1, RNF13, ESRRG, REXO4, TEKTL1, NEUROD1,
SUPT6H, FKBP3, IRF2BPL, HPS4, THEMIS2, PNPT1, LILRA4, AIF1, NAA10, COX8A, TPM3, YWHAB, MYCBPAP, VRK2, WDR26, ZC3H3, TBCK, BHMT, FCRLA, CTDSP2, MYO3B, DMPK, GOLGB1, ADGRG2, CDK2AP1,
FOXA1, RPS27A, FNDC7, GLRA3, CIBAR1, IL13, POU2AF1, KRT72, RPSA, GDF10, MEIS2, RXFP1, ELAPOR1, SULT1B1, SPTBN4, ZBTB5, TASOR, TAOK3, SLC17A6, MNS1, ZNF511, TAF1D, ITGAV, SSBP4, ZFYVE26,
ZNF138, GALE, LOC102723553, SYT5, MTERF2, CORO1B, KNL1, DGKD, UEVLD, FOXF1, FAM181A, MIIP, KRTAP22-1, ANKS1A, TUBGCP2, RAB38, POLR2K, TBX3, SLC28A2, PNPO, DTNB, PRKAG2, VARS1, MTIF3, ANO4,
ETFRF1, CA4, CAMK1, SSH3, SLC6A4, APOC1, ATF5, ADAMTS1, PPP1R12C, NDUFA6, ADCYAP1, E2F4, CASZ1, NCSTN, SLC4A3, CSF1, TNFSF18, CASK, SLCO1B1, ZNF331, SMARCAD1, PPP3CC, IFNA1, TNFRSF10C, LCN15,
KIF25, MAFF, PSD2, EPC1, STK17A, PCK2, HPGDS, MICU3, LMTK3, PLD6, LRRC63, GRAPL, GALNT1, SCN2A, SLC35H1, SNX2, PABIR2, ATP1B2, SRPK3, GLIPR2, TMPRSS6, OSBPL7, LENG8, SLC60A1, LIMS1,
XPR1, SPMIP8, SPATA21, POU5F1B, DERPC, USP27X, VN1R1, NGLY1, REPIN1, CMTM2, SNX19, ZNF549, TBC1D31, C1D, ABRACL, EEF2K, PRPF3, HSPA2, KRTAP5-3, ERGIC3, AACS, VSIR, TRMT11, ABI3, TNFRSF4,
FLNB, SLC17A7, MBOAT1, BAAT, CAB39L, MADD, ZFYVE28, ZNF395, MEP1A, CTU2, PLTP, DNAAF3, TTL, SPATA31A3, ZNF626, CNPY4, TMEM170A, FKBP14, AGR3, FKBP1B, ABCC4, KISS1R, SPSB1, NKAIN2, BTBD7,
KCND2, FMN1, PANX1, ABCG5, SLC12A1, P2RY10, RSPH10B2, OPN4, IFNAR1, ATRN, REM1, TGFBI, DDOST, PRTFDC1, YAE1, THUMPD3, THRB, ATP2C2, SPAG17, IRS1, GAS1, SEPTIN14, MFHAS1, CISD2, SSU72,
DNAJC3, ARHGEF9, CNTF, PTH1R, ZNF610, CEP131, IQSEC2, TWF1, LYZL4, APOM, PNPLA4, CTNNA3, ZNF672, MLLT10, SLC51B, PGBD2, DONSON, ERCC6L2, XK, CA8, FBXO44, CPLX2, TRIM5, BCL9L, PIP4P1,
PMM1, WDR19, RTN4IP1, ADAM17, LRRC37A3, LMNB2, IFITM1, CNTLN, ATP6V1A, NMU, IRAK3, NDUFB8, WBP11, RPS6, RNASEH1, GBP4, LRP5, NTSR2, BCL10, WDR90, VSIG10, CST3, SYAP1, ATG4B, ELOVL7,
TSR3, CYP19A1, TMEM127, KRTAP2-2, CXCL12, SPIC, MARCHF8, CTXN3, GRTP1, IL36RN, VENTX, SSBP1, AOX1, GPX2, SLC38A9, CCDC68, KATNAL2, INTS13, MRTFB, SEC62, ZNF451, SLC22A9, ARPP21, REPS1, PFKFB3,
INPP1, CHRM5, RSPO3, CDC42EP2, SH2D5, KRTAP1-5, SKA2, STARD7, XIRP2, CENPK, TLN2, PRKAB2, HMOX1, SEMA4B, MBIP, ZMYND8, NALF1, ZNF205, PCDHB3, AMER3, TUBA4A, LUC7L3, FAAP24, GFM2, TUBB6,
GPRC5C, PPP2R5A, COLQ, FBP1, CNOT6, FXYD1, FNDC3A, BRD8, LY6G6F, PDE5A, SNX32, PEAR1, ULBP1, GNAT2, S100A5, AKR1B10, RNASE9, OR51G1, MIB2, NR1H4, CCT3, ALKBH3, AKIRIN2, ZSCAN12, RHOJ,
MED25, MINDY3, SIX4, TAS2R10, INTS14, PHGDH, B3GAT3, KANSL1L, AREL1, POLR2J, ZAN, TYR, NAALADL2, BTAF1, AGK, BCAS4, ZNF135, CES3, CMC1, N4BP2, CDC42EP3, PIH1D2, DACH1, ZNF841, RNF126,
ANO10, GSDMB, PHF23, LRRC14, ACOXL, ZNF564, MYH11, ISLR, TSGA10, P2RY2, GALNT12, SLC22A6, TPBG, FRS3, BDNF, ADAM9, FSTL3, CAND1, MRPS34, SPNS3, ATP6V0A4, STAM, ZBTB45, TBX5, UMOD,
RWDD1, KRTAP12-4, STARD13, MEOX1, PCDHA10, CDYL, BCL7C, KCNN2, SULT1A1, CCL18, SCG2, PKN3, POLR1E, SLC26A1, DEFA1, COL22A1, ZNF430, POTEE, MTMR12, SLC2A8, STK25, RARS2, FCGBP, ADNP2, PGGHG,
LPXN, TCTN1, NUP35, PHTF2, ZFTRAF1, RPL36AL, TNF, ACTRT1, HS3ST2, MFSD12, ST20-MTHFS, IDH3A, PAFAH1B1, IL36B, PPP2CA, PGAP2, CKLF, SLC10A7, ZNF226, EIF4A2, PCDHGB3, SRD5A1, CTPS1, LMCD1, SUN3,
SF3B1, ABCB4, KIRREL3, ADRM1, SLC7A5, CLRN3, HILPDA, AP4E1, MSX1, PRDX2, AMIGO2, SERPINB2, FOXP4

Gene set: WHOLE BODY
